purine and pyrimidine metabolism
Mus musculus, MouseCyc, ConsensusPathDB

Genes (26):
- Tymp (thymidine phosphorylase)
- Nmrk1 (nicotinamide riboside kinase 1)
- Ak7 (adenylate kinase 7)
- Hprt1 (hypoxanthine phosphoribosyltransferase 1)
- Tk1 (thymidine kinase 1)
- Tyms (thymidylate synthase)
- Ak8 (adenylate kinase 8)
- ENSMUSG00000078941
- Ak1 (adenylate kinase 1)
- Guk1 (guanylate kinase 1)
- Ak4 (adenylate kinase 4)
- Uck2 (uridine-cytidine kinase 2)
- Uck1 (uridine-cytidine kinase 1)
- Ak5 (adenylate kinase 5)
- Cda (cytidine deaminase)
- Ak2 (adenylate kinase 2)
- Pals1 (protein associated with LIN7 1, MAGUK family member)
- Ung (uracil DNA glycosylase)
- Apobec1 (apolipoprotein B mRNA editing enzyme, catalytic polypeptide 1)
- Aprt (adenine phosphoribosyl transferase)
- ENSMUSG00000052293
- Aicda (activation-induced cytidine deaminase)
- Tk2 (thymidine kinase 2, mitochondrial)
- Pnp (purine-nucleoside phosphorylase)
- Dtymk (deoxythymidylate kinase)
- Ak3 (adenylate kinase 3)
